LOC100129620
Homo sapiens, LncTarD

Positively regulated targets (1):
- CDK6 (cyclin dependent kinase 6): Osteosarcoma, ceRNA(miR-335-3p), cell proliferation(+);cell migration(+);angiogenesis(+);NF-kB signaling pathway(+);PI3K/AKT signaling pathway(+); PMID 34015762
